protein aggregate center
Candidozyma auris, Gene Ontology annotations

Reversible aggregate of misfolded proteins and chaperones formed to shield thermosensitive proteins from degradation until conditions allow disaggregation and refolding.

Identifier: GO:0140453
Synonyms: protein aggregate centre
Parent terms: is a intracellular membraneless organelle
Aspect: cellular component
Evidence codes: IEA electronic annotation

Genes annotated directly: located in, IEA (12):
- B9J08_000102
- B9J08_000226
- B9J08_000483
- B9J08_000590
- B9J08_001385
- B9J08_002379
- B9J08_003309
- B9J08_004217
- B9J08_005368
- HSP104 (chaperone ATPase HSP104)
- HSP90 (Hsp90 family chaperone HSP82)
- RHO1 (Rho family GTPase RHO1)
